Organism: Homo sapiens
Source: Gene Ontology annotations
Aspect: biological process
Evidence codes: IEA electronic annotation

Genes annotated directly (1):
- XRN1 (5'-3' exoribonuclease 1): involved in, IEA

GO term: cellular response to puromycin
Any process that results in a change in state or activity of a cell (in terms of movement, secretion, enzyme production, gene expression, etc.) as a result of a puromycin stimulus.
Identifier: GO:1905795
Synonyms: cellular response to 3'-deoxy-N,N-dimethyl-3'-(O-methyl-L-tyrosinamido)adenosine
Parent terms: is a cellular response to nitrogen compound; is a cellular response to oxygen-containing compound; is a response to puromycin
